Organism: Homo sapiens
Source: GenCC gene-disease validity submissions

Genes (1):
- CRPPA (CDP-L-ribitol pyrophosphorylase A): definitive (autosomal recessive, ClinGen) PMID:22522420 PMID:23288328; strong (autosomal recessive, PanelApp Australia) PMID:22522421 PMID:23217329

Disease: myopathy caused by variation in CRPPA
Identifier: MONDO:0100530
